Organism: Homo sapiens
Source: Probes & Drugs

Targets (7):
- ABCB11 (ATP binding cassette subfamily B member 11): cellular pActivity 4.89
- KDM4E (lysine demethylase 4E): biochemical pActivity 4.6
- KMT2A (lysine methyltransferase 2A): biochemical pActivity 4.45
- MAPK1 (mitogen-activated protein kinase 1): biochemical pActivity 4.9
- MAPT (microtubule associated protein tau): biochemical pActivity 5.3
- MEN1 (menin 1): biochemical pActivity 4.45
- PTGFR (prostaglandin F receptor): agonist; biochemical pActivity 6.3; drug target

Compound: LATANOPROST
